# retina

Organism: Homo sapiens
Source: Harmonizome dataset GeneRIF Biological Term Annotations
Set type: biological term
Association: gene-biological term associations from literature-supported statements describing functions of genes
Measurement: association by literature curation

The sensory membrane that lines the eye, is composed of several layers including one containing the rods and cones, and functions as the immediate instrument of vision by receiving the image formed by the lens and converting it into chemical and nervous signals which reach the brain by way of the optic nerve. (BRENDA Tissue and Enzyme Source Ontology, BTO_0001175)

Genes (180):
BMP4, NF2, UCP2, VEGFA, GH1, CSK, EPOR, APP, NEWENTRY, CAV2, IFNB1, OTX1, PCSK6, TEAD1, BCO1, BEST1, RBL1, SEMA3F, CDHR1, LCA5, PAX6, AQP4, GJA1, WDR17, RLBP1,
MED14, ARMS2, MGARP, MYCN, CRX, NES, GRK1, NXNL1, SLC16A12, NYX, PCSK2, KEAP1, MPP4, OPN5, HSPB1, EDN2, OAT, BDNF, FLT1, SPATA7, RPE65, CD36, PLA2G5, TNF, PLK2,
FRMD7, GNB1, GRM6, SLC6A8, CLDN19, TSPO, GJC1, ZBED4, NR2E3, RB1, NUB1, MCAM, SPG11, NEUROD1, PCSK1, NPHP4, LEP, CRYAA, TUG1, RHBDD2, FAM161A, CCDC88A, GJD2, PNPLA6, OPN4,
SIX6, NPY, CFH, NR4A1, VSX2, CRB1, GNB5, NRL, NTRK1, CGB3, RDH12, LINC00575, DMD, SLC32A1, AIPL1, MDM4, SARM1, DAB1, NPY1R, CAV1, DYRK1A, RPGRIP1, CYP46A1, ZNF385A, PDE6B,
IFNG, BMPR1B, APOE, BMPR1A, LHCGR, STC1, PHB1, CSF2, VPS13A, SP4, ANG, RPGR, FIZ1, OTX2, SERPING1, GSTM1, IL18, TGFB2, BMPR2, NTRK2, CXCL12, FLVCR1, CYP27A1, TGFBI, TRPM1,
YES1, PROX1, EFNB2, PRPF31, UTRN, CASP9, ABCA4, TEAD4, TLR9, CYP2C9, ARNT, ABCC5, COL4A4, EPO, HK1, WT1, CACNA1F, IL11, OXTR, CHRDL1, GSS, SERPINF1, RBL2, UNC119, RDH5,
IMPDH1, CA4, HIF1A, APOH, TLR3, KLF15, PNPLA2, SCARB1, ZEB2, OLFM3, FGD5, KCNJ10, CCN1, ELOVL4, CAV3, RS1, MYO7A, ALB, PPP1R17, APOA1, SEMA4A, RBP3, FBLN2, TSTD1, SLC1A2,
PALS1, CHRNA4, GUCA1A, HTR4, MPP1
